Organism: Homo sapiens
Source: Harmonizome
Sets of proteins targeted by drugs by data aggregation

CNR2 (JWH-133)
SYK, JAK3 (R-348)
SIGMAR1 ((+)-SKF 10.047)
GRPR ((D-ALA11]BOMBESIN)
F9 (COAGULATION FACTOR IX RECOMBINANT HUMAN)
OPRK1, OPRM1, KCNH2, EHMT2 (NALOXONE BENZOYLHYDRAZONE)
CTSS, CTSL (COMPOUND 4D [PMID: 38746883])
SLC6A4, HTR2C, HTR2A, KCNH2, HSD17B10 (TRAZODONE HYDROCHLORIDE)
SMARCA2, PBRM1, SMARCA4 (GNE-064)
NPY2R (C2-NPY (PIG))
GHSR (LIVER ENRICHED ANTIMICROBIAL PEPTIDE 2)
MVK (FARNESOL)
HMGCR (COMPOUND 1 [PATEL ET AL., 1991])
CCR4 ([125I]CCL17 (HUMAN))
FPR2 (RESOLVIN D3)
PDE4A, PDE4B, PDE4D (PICLAMILAST; A monocarboxylic acid amide resulting from the formal condensation of the carboxy group of 3-(cyclopentyloxy)-4-methoxybenzoic acid with the primary amino group of 3,5-dichloropyridin-4-amine. (Chemical Entities of Biological Interest Ontology, CHEBI_47619))
FDFT1 (COMPOUND 3 [PMID: 19191557])
GSK3B (GSK-3Β INHIBITOR 3 [PMID: 25845281])
TTK (COMPOUND 34H [PMID: 27055065])
MCOLN2, MCOLN1, MCOLN3 (ESTRADIOL 3-METHYL ETHER)
TYR, CYP1A2, NFE2L2 (MONOBENZONE)
IDH2, IDH1, FLT3 (ENASIDENIB)
KCNK9, KCNK3 (DOXAPRAM HYDROCHLORIDE)
CASR (ENCALERET SULFATE)
GRIA4, GRIA3, GRIA1, GRIA2 (S18986)
SPHK2, SPHK1 (PF-543)
MAPK10, MAPK8 (JNK INHIBITOR 9L)
NFE2L2, EHMT2 (PHENAZINE)
KIF11 (AZD-4877)
LIMK2, LIMK1 (COMPOUND 14 [PMID: 19831390])

Collection: DGIdb Drug Targets 2026
